h4/h2a histone acetyltransferase complex
Homo sapiens, Harmonizome dataset COMPARTMENTS Curated Protein Localization Evidence Scores

A multisubunit complex that catalyzes the acetylation of histones H4 and H2A. (Gene Ontology, GO_0043189)

Set type: cellular component
Association: protein-cellular component associations by integrating evidence from manual literature curation
Measurement: association by literature curation

Genes (16):
MEAF6, ING3, DMAP1, EP400, EPC1, KAT5, RUVBL2, RUVBL1, YEATS4, ACTB, TRRAP, BRD8, MORF4, ACTL6A, MRGBP, EPC2
